Organism: Homo sapiens
Source: miEAA, miRPathDB GO Biological process mature

microRNAs (1):
hsa-miR-182-5p

microRNA set: positive regulation of T cell receptor signaling pathway
